Organism: Rattus norvegicus
Source: Rat Genome Database disease ontology annotations
Evidence codes: ISO sequence orthology

Genes annotated directly (1):
- Tp63 (tumor protein p63): ISO from ClinVar PMID:10535733

Disease: Cleft Lip with or without Cleft Palate, Nonsyndromic, 8
Identifier: DOID:9006424
Parent terms: is a ectodermal dysplasia; is a cleft lip
